microRNA set: cardiolipin binding (GO:1901612)
Species: Homo sapiens
Database: miEAA, GO Annotations indirect mature

microRNAs (51):
- hsa-let-7e-5p
- hsa-miR-34a-5p
- hsa-miR-6499-3p
- hsa-miR-627-3p
- hsa-miR-4668-5p
- hsa-miR-455-3p
- hsa-miR-1207-5p
- hsa-miR-658
- hsa-miR-130b-3p
- hsa-miR-4328
- hsa-miR-6816-5p
- hsa-miR-1287-5p
- hsa-miR-193b-3p
- hsa-miR-215-5p
- hsa-miR-375-3p
- hsa-miR-3180-3p
- hsa-miR-320a-3p
- hsa-miR-6086
- hsa-miR-539-5p
- hsa-miR-378a-3p
- hsa-miR-423-3p
- hsa-miR-484
- hsa-miR-302f
- hsa-miR-31-5p
- hsa-miR-548at-5p
- hsa-miR-6794-3p
- hsa-miR-25-5p
- hsa-miR-615-3p
- hsa-miR-335-5p
- hsa-miR-192-5p
- hsa-miR-6516-5p
- hsa-let-7b-5p
- hsa-miR-187-3p
- hsa-miR-6764-5p
- hsa-miR-16-5p
- hsa-miR-26b-5p
- hsa-miR-6505-5p
- hsa-miR-769-3p
- hsa-miR-3180
- hsa-miR-4537
- hsa-let-7c-5p
- hsa-miR-32-5p
- hsa-miR-3692-3p
- hsa-miR-1915-3p
- hsa-miR-4251
- hsa-miR-1-3p
- hsa-miR-124-3p
- hsa-miR-377-5p
- hsa-miR-3196
- hsa-let-7a-5p
- hsa-miR-3135b
